Organism: Mus musculus
Source: Gene Ontology annotations
Aspect: biological process
Evidence codes: IEA electronic annotation; IGI genetic interaction; IMP mutant phenotype; ISO sequence orthology

Genes annotated directly (4):
- Adrb1 (adrenergic receptor, beta 1): acts upstream of or within, IMP PMID:10358009; IMP PMID:8693001 | involved in, IEA; ISO
- Rrad (Ras-related associated with diabetes): involved in, IMP PMID:36424916
- Adra1a (adrenergic receptor, alpha 1a): acts upstream of or within, IGI with Adra1b PMID:12782680 | involved in, IEA
- Adra1b (adrenergic receptor, alpha 1b): acts upstream of or within, IGI with Adra1a PMID:12782680 | involved in, IEA

Further genes annotated to more specific terms (1):
- Tpm1 (tropomyosin 1, alpha)

GO term: positive regulation of heart rate by epinephrine-norepinephrine
The process in which the presence of epinephrine or norepinephrine in the bloodstream activates, maintains or increases the rate of heart contraction.
Identifier: GO:0001996
Synonyms: positive regulation of cardiac contraction rate by epinephrine-norepinephrine; positive regulation of heart contraction rate by adrenaline-noradrenaline; up regulation of heart contraction rate by epinephrine-norepinephrine; up-regulation of heart contraction rate by epinephrine-norepinephrine; upregulation of heart contraction rate by epinephrine-norepinephrine
Parent terms: is a positive regulation of heart rate; part of positive regulation of blood pressure by epinephrine-norepinephrine
Child terms with annotated genes: positive regulation of heart rate by epinephrine (1)
